extracellularly ATP-gated monoatomic cation channel activity (GO:0004931)
Homo sapiens, miEAA, GO Annotations indirect mature

microRNAs (58):
- hsa-miR-1200
- hsa-miR-125a-3p
- hsa-miR-1298-3p
- hsa-miR-130b-5p
- hsa-miR-1324
- hsa-miR-146a-3p
- hsa-miR-150-5p
- hsa-miR-17-3p
- hsa-miR-186-3p
- hsa-miR-186-5p
- hsa-miR-216b-5p
- hsa-miR-218-1-3p
- hsa-miR-219a-5p
- hsa-miR-221-5p
- hsa-miR-26b-5p
- hsa-miR-301a-5p
- hsa-miR-301b-5p
- hsa-miR-3126-3p
- hsa-miR-3167
- hsa-miR-3176
- hsa-miR-3190-5p
- hsa-miR-3191-5p
- hsa-miR-335-5p
- hsa-miR-342-3p
- hsa-miR-378a-5p
- hsa-miR-381-3p
- hsa-miR-3921
- hsa-miR-3922-3p
- hsa-miR-3934-5p
- hsa-miR-4312
- hsa-miR-4324
- hsa-miR-4524b-3p
- hsa-miR-4653-5p
- hsa-miR-4682
- hsa-miR-4753-3p
- hsa-miR-4768-5p
- hsa-miR-4793-5p
- hsa-miR-4794
- hsa-miR-520g-3p
- hsa-miR-520h
- hsa-miR-544b
- hsa-miR-627-3p
- hsa-miR-640
- hsa-miR-661
- hsa-miR-664a-5p
- hsa-miR-6735-3p
- hsa-miR-6778-3p
- hsa-miR-6790-3p
- hsa-miR-6809-3p
- hsa-miR-6821-3p
- hsa-miR-6833-3p
- hsa-miR-6852-5p
- hsa-miR-6880-3p
- hsa-miR-764
- hsa-miR-8073
- hsa-miR-876-5p
- hsa-miR-9-3p
- hsa-miR-98-5p
